Organism: Sus scrofa
Source: Gene Ontology annotations
Aspect: molecular function
Evidence codes: IBA biological aspect of ancestor; IEA electronic annotation

Genes annotated directly (2):
- L2HGDH: enables, IEA; IBA
- MDH1: enables, IEA

GO term: (S)-2-hydroxyglutarate dehydrogenase activity
Catalysis of the reaction: (S)-2-hydroxyglutarate + acceptor = 2-oxoglutarate + reduced acceptor.
Identifier: GO:0047545
Parent terms: is a oxidoreductase activity, acting on CH-OH group of donors
